# response to axon injury (GO:0048678)

Organism: Mus musculus
Source: miEAA, GO Annotations indirect mature

microRNAs (41):
mmu-miR-1192 mmu-miR-1195 mmu-miR-124-3p mmu-miR-126a-5p mmu-miR-135a-5p mmu-miR-135b-5p mmu-miR-149-5p mmu-miR-15a-5p mmu-miR-16-5p mmu-miR-17-5p mmu-miR-181a-5p mmu-miR-1912-3p mmu-miR-210-3p mmu-miR-21a-5p mmu-miR-23a-3p mmu-miR-26a-5p mmu-miR-27a-3p mmu-miR-297a-5p mmu-miR-3065-5p mmu-miR-3082-5p mmu-miR-3089-5p mmu-miR-324-3p mmu-miR-335-3p mmu-miR-340-5p mmu-miR-344d-3p
mmu-miR-344e-3p mmu-miR-34a-5p mmu-miR-410-3p mmu-miR-425-5p mmu-miR-467a-5p mmu-miR-495-3p mmu-miR-543-3p mmu-miR-653-5p mmu-miR-668-3p mmu-miR-669a-3-3p mmu-miR-669a-3p mmu-miR-669o-3p mmu-miR-713 mmu-miR-758-3p mmu-miR-759 mmu-miR-9-5p
